negative regulation of mitochondrion organization (GO:0010823)
Homo sapiens, miEAA, GO Annotations indirect mature

microRNAs (81):
- hsa-miR-6895-5p
- hsa-miR-940
- hsa-miR-3942-5p
- hsa-miR-653-5p
- hsa-miR-1185-1-3p
- hsa-miR-6715b-5p
- hsa-miR-92a-3p
- hsa-miR-4436b-5p
- hsa-miR-6511a-5p
- hsa-miR-3681-3p
- hsa-miR-615-3p
- hsa-miR-205-3p
- hsa-miR-409-3p
- hsa-miR-4325
- hsa-miR-24-3p
- hsa-miR-1910-3p
- hsa-miR-6893-5p
- hsa-miR-6847-5p
- hsa-miR-6808-5p
- hsa-miR-4755-3p
- hsa-miR-1185-2-3p
- hsa-miR-95-5p
- hsa-miR-15b-5p
- hsa-miR-5582-5p
- hsa-miR-219b-3p
- hsa-miR-1972
- hsa-miR-16-5p
- hsa-miR-455-3p
- hsa-miR-5693
- hsa-miR-4722-5p
- hsa-miR-488-3p
- hsa-miR-6499-3p
- hsa-miR-128-3p
- hsa-miR-32-5p
- hsa-miR-4726-5p
- hsa-miR-650
- hsa-miR-92b-3p
- hsa-miR-6086
- hsa-miR-195-5p
- hsa-miR-4645-5p
- hsa-miR-363-3p
- hsa-miR-4695-5p
- hsa-miR-6516-5p
- hsa-miR-4751
- hsa-miR-1827
- hsa-miR-3915
- hsa-miR-3928-3p
- hsa-miR-15a-5p
- hsa-miR-6077
- hsa-miR-6840-3p
- hsa-miR-335-5p
- hsa-miR-2467-3p
- hsa-miR-302f
- hsa-miR-497-5p
- hsa-miR-6807-5p
- hsa-miR-3942-3p
- hsa-miR-665
- hsa-miR-6838-5p
- hsa-miR-548u
- hsa-miR-8485
- hsa-miR-4257
- hsa-miR-4284
- hsa-miR-432-5p
- hsa-miR-3612
- hsa-miR-377-5p
- hsa-miR-508-5p
- hsa-miR-4668-5p
- hsa-miR-4703-5p
- hsa-miR-4640-5p
- hsa-miR-424-5p
- hsa-miR-7703
- hsa-miR-4673
- hsa-miR-4768-3p
- hsa-miR-4269
- hsa-miR-103a-3p
- hsa-miR-26b-5p
- hsa-miR-7161-5p
- hsa-miR-376a-3p
- hsa-miR-367-3p
- hsa-miR-216a-3p
- hsa-miR-25-3p
